Organism: Arabidopsis thaliana
Source: AGRIS AtRegNet

Confirmed direct targets, PMID 25533953 (4):
AT4G35160 PHB AT3G23090 MYB46

Transcription factor: ATAUX2-11 (AT5G43700)
